Organism: Homo sapiens
Source: Gene Ontology annotations
Aspect: biological process
Further genes annotated only to more specific terms: 386
Evidence codes: IEA electronic annotation

Genes annotated directly (1):
- CARTPT (CART prepropeptide): involved in, IEA

GO term: negative regulation of locomotion
Any process that stops, prevents, or reduces the frequency, rate or extent of locomotion of a cell or organism.
Identifier: GO:0040013
Synonyms: down regulation of locomotion; down-regulation of locomotion; downregulation of locomotion
Parent terms: is a regulation of locomotion; is a negative regulation of biological process
Regulates: negatively regulates locomotion
Child terms with annotated genes: negative regulation of chemotaxis (40); negative regulation of locomotion involved in locomotory behavior (1); negative regulation of cell motility (378)
